# abnormal circulating amino acid level

Organism: Mus musculus
Source: Mouse Genome Informatics, Mammalian Phenotype annotations of single-gene genotypes
Further genes annotated only to more specific terms: 434

any anomaly in the amount in the blood of a carboxylic acid containing one or more amino groups (-NH2) and a carboxyl (-COOH) group

Genes whose perturbation gives this phenotype (43):
- Klf15 (Kruppel-like transcription factor 15): Klf15<tm1Jain>/Klf15<tm1Jain> PMID:17403374
- Asl (argininosuccinate lyase): Asl<tm1Wjc>/Asl<tm1Wjc> PMID:12559843
- Eif2ak4 (eukaryotic translation initiation factor 2 alpha kinase 4): Eif2ak4<tm1Drc>/Eif2ak4<tm1Drc> PMID:15213227
- Hnf1a (HNF1 homeobox A): Hnf1a<tm1Mya>/Hnf1a<tm1Mya> PMID:8598044; Hnf1a<tm2Mya>/Hnf1a<tm2Mya> PMID:8598044
- Pts (6-pyruvoyl-tetrahydropterin synthase): Pts<tm1Thny>/Pts<tm1Thny> PMID:12734191
- Atg7 (autophagy related 7): Atg7<tm1.1Tchi>/Atg7<tm1.1Tchi> PMID:15866887
- Atg5 (autophagy related 5): Atg5<tm1Nmz>/Atg5<tm1Nmz> PMID:15525940
- Ddah1 (dimethylarginine dimethylaminohydrolase 1): Ddah1<tm1Pval>/Ddah1<+> PMID:17273169; Ddah1<tm1.1Yjch>/Ddah1<tm1.1Yjch> PMID:21493890; Ddah1<tm1.1Geno>/Ddah1<tm1.1Geno> PMID:25910799
- Bckdhb (branched chain ketoacid dehydrogenase E1, beta polypeptide): Bckdhb<em1(IMPC)J>/Bckdhb<em1(IMPC)J> PMID:36880392
- Cth (cystathionine gamma lyase): Cth<tm1Iish>/Cth<tm1Iish> PMID:20566639
- Slc7a9 (solute carrier family 7 (cationic amino acid transporter, y+ system), member 9): Slc7a9<tm1Nune>/Slc7a9<tm1Nune> PMID:12915471
- Ass1 (argininosuccinate synthetase 1): Ass1<tm1Bay>/Ass1<tm1Bay> PMID:8197477; Ass1<fold>/Ass1<fold> PMID:20724589; Ass1<bar>/Ass1<bar> PMID:20724589; 1 more
- Dbt (dihydrolipoamide branched chain transacylase E2): Dbt<tm1Geh>/Dbt<tm1Geh> PMID:16579849
- Cbs (cystathionine beta-synthase): Cbs<tm1Unc>/Cbs<tm1Unc> PMID:20566639
- Slc7a11 (solute carrier family 7 (cationic amino acid transporter, y+ system), member 11): Slc7a11<tm1Hsat>/Slc7a11<tm1Hsat> PMID:16144837
- Lamp2 (lysosomal-associated membrane protein 2): Lamp2<tm1Psa>/Lamp2<tm1Psa> PMID:10972293
- Slc38a4 (solute carrier family 38, member 4): Slc38a4<em#Smtb>/Slc38a4<em#Smtb> PMID:31570606
- Ndufa1 (NADH:ubiquinone oxidoreductase subunit A1): Ndufa1<tm1.1Nay>/Y PMID:28506826
- Slc38a3 (solute carrier family 38, member 3): Slc38a3<m1Ingm>/Slc38a3<m1Ingm> PMID:26490457
- Arg1 (arginase, liver): Arg1<tm1Rki>/Arg1<tm1Rki> PMID:12052859
- Acad8 (acyl-Coenzyme A dehydrogenase family, member 8): Acad8<m1Ytc>/Acad8<m1Ytc> PMID:21659959
- Mmut (methylmalonyl-Coenzyme A mutase): Mmut<tm1Cpv>/Mmut<tm1Cpv> PMID:19088183
- Bckdk (branched chain ketoacid dehydrogenase kinase): Bckdk<Gt(VICT48)710Lex>/Bckdk<Gt(VICT48)710Lex> PMID:16875466; Bckdk<Gt(OST79912)Lex>/Bckdk<Gt(OST79912)Lex> PMID:27912058
- Ercc2 (excision repair cross-complementing rodent repair deficiency, complementation group 2): Ercc2<tm2(ERCC2)Jhjh>/Ercc2<tm2(ERCC2)Jhjh> PMID:11950998
- Gcgr (glucagon receptor): Gcgr<tm1Mjch>/Gcgr<tm1Mjch> PMID:28591637
- Slc16a10 (solute carrier family 16 (monocarboxylic acid transporters), member 10): Slc16a10<m1Ingm>/Slc16a10<m1Ingm> PMID:23045339
- Rgn (regucalcin): Rgn<tm1Aish>/Y PMID:16585534
- Rraga (Ras-related GTP binding A): Rraga<tm1.1Dmsa>/Rraga<tm1.1Dmsa> PMID:23263183
- Ldlr (low density lipoprotein receptor): Ldlr<tm1Her>/Ldlr<tm1Her> PMID:19073773
- Fah (fumarylacetoacetate hydrolase): Fah<tm1Mgo>/Fah<tm1Mgo> PMID:7545495
- Ppm1k (protein phosphatase 1K (PP2C domain containing)): Ppm1k<tm1Yiwa>/Ppm1k<tm1Yiwa> PMID:19411760
- Bcat2 (branched chain aminotransferase 2, mitochondrial): Bcat2<m1Ytc>/Bcat2<m1Ytc> PMID:14755340; Bcat2<tm1.2Clyn>/Bcat2<tm1.2Clyn> PMID:17767905
- Otc (ornithine transcarbamylase): Otc<spf>/Otc<+> PMID:7707692; Otc<spf>/Y PMID:7707692; Otc<spf-J>/Y PMID:25647322
- Cav1 (caveolin 1, caveolae protein): Cav1<tm1Mls>/Cav1<tm1Mls> PMID:22326219
- Nags (N-acetylglutamate synthase): Nags<tm1(KOMP)Vlcg>/Nags<tm1(KOMP)Vlcg> PMID:22503289
- Pdk4 (pyruvate dehydrogenase kinase, isoenzyme 4): Pdk4<tm1Rhar>/Pdk4<tm1Rhar> PMID:16606348
- Slc43a2 (solute carrier family 43, member 2): Slc43a2<Gt(258C1)Cmhd>/Slc43a2<Gt(258C1)Cmhd> PMID:25480797
- Pck1 (phosphoenolpyruvate carboxykinase 1, cytosolic): Pck1<tm1Rwh>/Pck1<tm1Rwh> PMID:16300682
- Pah (phenylalanine hydroxylase): Pah<enu1>/Pah<enu1> PMID:10767173; Pah<enu1>/Pah<enu2> PMID:10767173
- Atp8a2 (ATPase, aminophospholipid transporter-like, class I, type 8A, member 2): Atp8a2<wl>/Atp8a2<wl> PMID:4388883
- Atg3 (autophagy related 3): Atg3<tm1Kmts>/Atg3<tm1Kmts> PMID:18768753
- Tdo2 (tryptophan 2,3-dioxygenase): Tdo2<tm1Tnak>/Tdo2<tm1Tnak> PMID:19323847
- Oat (ornithine aminotransferase): Oat<tm1Dva>/Oat<tm1Dva> PMID:7550347; Oat<tm1Dva>/Oat<tm1Dva> PMID:10655512

Identifier: MP:0005311
Synonyms: abnormal blood amino acid level
Parent terms: is a abnormal amino acid level; is a abnormal blood homeostasis
Child terms with annotated genes: abnormal circulating creatinine level (336); abnormal circulating thyroxine level (52); abnormal circulating homocysteine level (15); abnormal circulating histidine level (4); abnormal circulating tyrosine level (8); increased circulating amino acid level (296); decreased circulating amino acid level (185); abnormal circulating citrulline level (8); abnormal circulating cysteine level (7); abnormal circulating taurine level (4); abnormal circulating methionine level (7); abnormal circulating ornithine level (4); abnormal circulating glycine level (7); abnormal circulating arginine level (8); abnormal circulating proline level (3); abnormal circulating phenylalanine level (8); abnormal circulating alanine level (9); abnormal circulating hydroxyproline level (3); abnormal circulating cystathionine level (1); abnormal circulating serine level (3); abnormal circulating threonine level (2); abnormal circulating glutamine level (5); abnormal circulating isoleucine level (1); abnormal circulating lysine level (3); abnormal circulating valine level (2); abnormal circulating glutamic acid level (3); abnormal circulating homocitrulline level (1); abnormal circulating leucine level (2)
